Organism: Mus musculus (genes given as human orthologs)
Source: Harmonizome dataset MPO Gene-Phenotype Associations
Set type: phenotype
Association: gene-phenotype associations from phenotyping studies of knockout mice
Measurement: association by various assays depending on phenotype

Genes (10):
- SCD (stearoyl-CoA desaturase)
- FGF10 (fibroblast growth factor 10)
- ITGB2 (integrin subunit beta 2)
- KRT17 (keratin 17)
- CDC42 (cell division cycle 42)
- C8orf44-SGK3 (C8orf44-SGK3 readthrough)
- FOXN1 (forkhead box N1)
- HR (HR lysine demethylase and nuclear receptor corepressor)
- BMAL1 (basic helix-loop-helix ARNT like 1)
- EN1 (engrailed homeobox 1)

Set: abnormal hair follicle bulb morphology
any structural anomaly of the thickened portion of the proximal portion of the hair follicle that contains rapidly proliferating matrix cells, melanocytes and outer root sheath cells (Mammalian Phenotype Ontology, MP_0010681)
Link: http://www.informatics.jax.org/searches/Phat.cgi?id=MP:0010681
